microRNA set: UDP phosphatase activity (GO:0045134)
Species: Homo sapiens
Database: miEAA, GO Annotations indirect mature

microRNAs (248):
hsa-miR-6846-5p hsa-miR-766-3p hsa-miR-455-3p hsa-miR-3646 hsa-miR-4657 hsa-miR-6871-3p hsa-miR-3649 hsa-miR-548ar-3p hsa-miR-558 hsa-miR-485-5p hsa-miR-6884-5p hsa-miR-633 hsa-miR-484 hsa-miR-146a-5p hsa-miR-5690 hsa-miR-4695-5p hsa-miR-378a-5p hsa-miR-365a-5p hsa-miR-1976 hsa-miR-7110-3p hsa-miR-6828-5p hsa-miR-6758-5p hsa-miR-7153-5p hsa-miR-4491 hsa-miR-4768-5p
hsa-miR-1237-5p hsa-miR-6883-5p hsa-miR-589-5p hsa-miR-335-5p hsa-miR-4306 hsa-miR-3616-3p hsa-miR-595 hsa-miR-4487 hsa-miR-346 hsa-miR-6778-3p hsa-miR-107 hsa-miR-192-5p hsa-miR-876-3p hsa-miR-6860 hsa-miR-3135b hsa-miR-8085 hsa-miR-4510 hsa-miR-637 hsa-miR-7703 hsa-miR-297 hsa-miR-4753-3p hsa-miR-20b-5p hsa-miR-6133 hsa-miR-7977 hsa-miR-1234-3p
hsa-miR-6769a-5p hsa-miR-3196 hsa-miR-3187-5p hsa-miR-3617-3p hsa-miR-6852-5p hsa-miR-331-3p hsa-miR-5189-5p hsa-miR-186-3p hsa-miR-548ad-3p hsa-miR-30c-5p hsa-miR-4684-5p hsa-miR-490-3p hsa-miR-26b-5p hsa-miR-16-5p hsa-miR-891a-3p hsa-miR-92a-2-5p hsa-miR-541-3p hsa-miR-6754-5p hsa-miR-4690-5p hsa-miR-6512-3p hsa-miR-6769b-5p hsa-miR-7845-5p hsa-miR-548az-3p hsa-miR-6849-3p hsa-miR-4433a-3p
hsa-miR-6731-5p hsa-miR-329-5p hsa-miR-6075 hsa-miR-30d-3p hsa-miR-93-5p hsa-miR-373-3p hsa-miR-6790-3p hsa-miR-302d-3p hsa-miR-4267 hsa-miR-6771-5p hsa-miR-6514-5p hsa-miR-302c-3p hsa-miR-661 hsa-miR-4728-5p hsa-miR-4270 hsa-miR-3619-5p hsa-miR-6875-5p hsa-miR-195-5p hsa-miR-185-5p hsa-miR-6830-3p hsa-miR-98-5p hsa-miR-29b-3p hsa-miR-30a-5p hsa-miR-658 hsa-miR-548f-3p
hsa-miR-7107-5p hsa-miR-30a-3p hsa-miR-567 hsa-miR-323a-5p hsa-miR-6499-3p hsa-miR-624-5p hsa-miR-6873-5p hsa-miR-1321 hsa-miR-7-5p hsa-miR-4478 hsa-miR-6848-5p hsa-miR-2278 hsa-miR-3662 hsa-miR-106b-5p hsa-miR-497-5p hsa-miR-4456 hsa-miR-374a-3p hsa-miR-4761-3p hsa-miR-3180-3p hsa-miR-4291 hsa-miR-654-3p hsa-miR-6127 hsa-miR-127-5p hsa-miR-6720-5p hsa-miR-142-3p
hsa-miR-4779 hsa-miR-122-5p hsa-miR-15b-5p hsa-miR-6787-3p hsa-miR-6856-5p hsa-miR-520d-3p hsa-miR-644a hsa-miR-508-5p hsa-miR-20a-5p hsa-miR-654-5p hsa-miR-6865-3p hsa-miR-4644 hsa-miR-4793-3p hsa-miR-4454 hsa-miR-433-3p hsa-miR-593-5p hsa-miR-3688-5p hsa-miR-6086 hsa-miR-214-3p hsa-miR-424-3p hsa-miR-30e-5p hsa-miR-3180 hsa-miR-612 hsa-miR-7851-3p hsa-miR-320a-3p
hsa-miR-372-3p hsa-miR-1207-3p hsa-miR-29c-3p hsa-miR-520h hsa-miR-15a-5p hsa-miR-149-3p hsa-miR-671-5p hsa-miR-519d-3p hsa-miR-6816-5p hsa-miR-6785-5p hsa-miR-520c-3p hsa-miR-100-3p hsa-miR-6833-5p hsa-miR-424-5p hsa-miR-130b-5p hsa-miR-6821-3p hsa-miR-6515-3p hsa-miR-6806-3p hsa-miR-4488 hsa-miR-4694-3p hsa-miR-6130 hsa-miR-3924 hsa-miR-30e-3p hsa-miR-504-3p hsa-miR-146b-5p
hsa-miR-302a-3p hsa-miR-4441 hsa-miR-1285-3p hsa-miR-6516-5p hsa-miR-761 hsa-miR-4732-5p hsa-miR-302b-3p hsa-miR-6503-3p hsa-miR-17-5p hsa-miR-4707-3p hsa-miR-6873-3p hsa-miR-215-5p hsa-miR-4739 hsa-miR-942-5p hsa-miR-25-5p hsa-miR-222-5p hsa-miR-377-5p hsa-miR-6797-5p hsa-miR-155-5p hsa-miR-6838-5p hsa-miR-6079 hsa-miR-3929 hsa-miR-6129 hsa-miR-6833-3p hsa-miR-4756-5p
hsa-miR-6804-3p hsa-miR-6800-3p hsa-miR-18a-3p hsa-miR-29a-3p hsa-miR-520e-3p hsa-miR-3190-3p hsa-miR-520b-3p hsa-miR-891b hsa-miR-922 hsa-miR-526b-3p hsa-miR-4732-3p hsa-miR-665 hsa-miR-6081 hsa-miR-520g-3p hsa-miR-4768-3p hsa-miR-361-5p hsa-miR-6809-3p hsa-miR-6513-3p hsa-miR-520a-3p hsa-miR-5682 hsa-miR-3160-3p hsa-miR-106a-5p hsa-miR-150-5p hsa-miR-3126-5p hsa-miR-548e-3p
hsa-miR-30d-5p hsa-miR-6760-5p hsa-miR-4697-5p hsa-miR-30b-5p hsa-miR-511-5p hsa-miR-583 hsa-miR-6850-3p hsa-miR-4251 hsa-let-7b-5p hsa-miR-548a-3p hsa-miR-302e hsa-miR-6817-3p hsa-miR-615-3p hsa-miR-335-3p hsa-miR-582-3p hsa-miR-939-3p hsa-miR-1470 hsa-miR-3928-5p hsa-miR-1249-5p hsa-miR-132-5p hsa-miR-103a-3p hsa-miR-223-5p hsa-miR-6510-5p
